Set: UMUC16
Species: Homo sapiens
Database: Harmonizome dataset DepMap CRISPR Gene Dependency
Description: Bladder Urothelial Carcinoma cell line (Cancer Dependency Map)
Link: https://depmap.org/portal/cell_line/ACH-001409
Set type: cell line
Association: gene-cell line associations by sensitivity of cell line to gene knockdown
Measurement: relative cell proliferation

Genes (1823):
DIO2, NIT1, TMLHE, PLPBP, GLA, S1PR3, CHIC1, PINLYP, DTWD2, IRX6, CCDC85A, LDHAL6A, NINJ1, KLLN, VGF, NRIP3, HOXA7, TRIM63, PTH2R, NOVA1, PHYHIP, DLX6, HS6ST3, CCDC185, CST3,
PLD6, NHS, SCOC, CD302, NXT2, DERA, MFSD8, NWD2, GALNT4, TMEM254, TRIM26, GSG1, PPP1R14A, ELF5, PHYHIPL, PTTG1IP, GLYATL3, IRAK3, CHST14, EVL, C5orf46, MAP1B, CEP128, TSPAN13, PRXL2C,
PURG, TMEM123, RWDD3, SLC24A5, BTN1A1, AMACR, TOGARAM1, AZU1, SNX10, HELB, IFT70A, FGD6, FBXO4, TMEM243, FNBP1L, REEP5, KRTAP5-6, POMK, C17orf107, FAM8A1, WDR13, GPR143, HCFC2, SLC2A12, BCHE,
PTCD2, KLF4, C1orf53, L3HYPDH, PDE8A, DPYSL2, FBXL17, SOCS7, FAM76B, DCT, USP43, SCN9A, CTPS2, MOAP1, IRAK1, ADIRF, ESM1, TMPRSS3, MRS2, RGCC, PCDH15, FHIP1A, BCL2L11, TTC39C, SSTR1,
GPR37, AIG1, SOAT1, IGFBP1, EGFLAM, TSC22D1, CAMKMT, RNF135, EPM2A, CEP78, TRAP1, PLXND1, KCTD12, PDGFD, RAB32, SLC22A4, MAP6, LOXL4, CGGBP1, UNC80, RNF169, PLCL1, MPZL3, CRY1, PRDX4,
GJB5, SVIP, THAP10, TAGLN, FBXL14, DAOA, FN1, GDAP1, ZNF136, LY6D, NEK9, UQCC6, NIPSNAP3B, TMBIM4, RND3, ZNF415, PLPP2, TDRD7, IFIH1, DLC1, IGFBP3, GUF1, KCNU1, SFRP5, PPP4R3B,
MLXIPL, ZXDB, FBN2, H1-10, ZBED2, GGH, AUH, FBXL16, SP100, GADD45G, BRINP3, BEND2, GABRB1, MAN2C1, UBAP2, ALDH1A3, ADAMTS1, FILIP1, ATXN7L1, DKK1, GDPD1, MACC1, IFRD1, ZNF326, SNX18,
NKX6-3, TENT5A, KLF9, RNF125, AFM, THEM6, WFDC2, GPR101, MSMB, DNAJC15, ZAR1, TRIM32, ZFPL1, NEGR1, GOLGA4, METTL21A, PLEKHA5, RIPPLY1, GDAP2, B3GNT1, CSPP1, DTNBP1, ID4, HRH3, SCRN3,
CDS1, RASGRF2, RSPH3, TMEM229A, EBPL, SLC10A4, ACBD6, GPR158, ABCA13, GNMT, SCARF2, FOXD2, SLC2A8, LTN1, EDN1, EEIG2, RD3, SLC35E1, GCNA, PKNOX2, ZNF860, THBD, PGK2, DHH, PRDX5,
RASGEF1A, ZNF395, C10orf90, DYNC2H1, CD200R1, ADAM7, PTGER3, ANKRD22, HOXD9, PCYT1B, KCNK3, ZNF414, GAN, HIF3A, H4C16, PITX3, NR3C1, NAP1L3, TCIM, SHOC1, TXLNG, OSGIN1, ART4, PLEKHG4B, ZNF397,
TRIM56, ZNF230, UNKL, PARPBP, PYGL, MSRB3, TFPI2, AXDND1, NR6A1, BHLHE41, ADCYAP1R1, CCNO, MAIP1, ERICH6, IP6K3, MGP, HLX, CD69, CLDN23, VAMP7, ZNF845, KCTD8, ZNRF2, TUBB6, TMEM38A,
VWC2, MTHFSD, RAP2A, EIF4EBP1, MAP4K4, CDC14B, TMEM9B, SGK1, FAHD1, CCN1, HSPA4L, PCDHGC3, PRMT6, ACOT8, SERPINA7, DENND5A, KLHL9, TMPRSS11A, SLC7A9, PAOX, RAET1L, ZNF615, SGPP2, CLDN11, UQCC5,
SIKE1, RAB3D, OIT3, NUB1, FBXO43, FABP12, INKA1, DLX2, TCEA1, SLC27A2, MMP7, HLA-DPA1, ITPRID1, NDST2, CEACAM1, IRX3, ACOT11, SLC27A6, CFAP418, VSIG1, TMEM108, CTSE, ADAMTSL2, CBLL2, ACTRT3,
CCDC71, SFRP1, RABGAP1L, CLIC5, LANCL3, NT5E, SOX4, CERS6, SYT10, GREM1, IFNE, IFI44L, CABCOCO1, ZNF442, KICS2, FSTL5, SERINC3, AMT, EML6, PRKAB1, KCTD19, SLC35D4, FBXO33, DECR2, TMEM260,
SYDE2, CHSY3, CIZ1, ANTXR2, C1orf116, STAG3, SEPTIN5, SLC22A13, CST9, RERG, DLX5, TGM5, WTIP, STARD4, KNSTRN, PDPN, TUBAL3, PRX, THSD4, TM7SF3, RBM44, LRRC73, ZPBP2, BTG1, HERC5,
UBQLN1, PRDM5, COMTD1, ADAD2, SEC31B, MMP28, ZNF266, NEMF, RNF139, STX10, HPN, TDRD5, TMEM87A, ROBO3, REP15, EPM2AIP1, OSBPL8, SLC38A10, COL10A1, MNS1, COMMD6, AP5M1, CHRDL2, SCNN1A, GEM,
EMX1, KIF13A, RPGRIP1L, CYLC1, ST7, KCNQ2, RGS2, NXNL2, CXorf58, NR2F1, GRM4, BHMT, PRSS48, ZNF589, DUS4L, ZSWIM7, ARHGAP36, UAP1L1, C3orf80, LAMP2, N4BP1, ATPAF1, LHX9, ITGB6, ATXN7L3B,
RELT, CDK17, LY96, TSPO, TESK1, RIN1, MAMSTR, ACADVL, SPIN3, THBS1, CCDC50, NTRK2, RAPGEF6, KLHDC10, SAMD11, C14orf93, DFFB, POLH, GCC2, ABCD3, HTRA1, OR9I1, MAP6D1, HAGH, VASN,
TARBP1, CADM2, ANGEL2, KCNK12, SYT1, TRMO, IER3, RFXAP, DKK2, SPINDOC, CCDC71L, ABHD13, C2orf69, PCMT1, PPFIBP1, RBP3, TRAPPC10, FZD10, COQ9, TTC22, TAS2R9, CDC25C, FZD1, C1orf74, P3H1,
LYZ, CSF2, IL20RB, SLC35F6, RNF19B, DBP, ARPC5, SOCS4, PCLAF, SPAM1, ZDHHC13, MXD1, HOXA5, DAG1, WRNIP1, TBC1D4, GDF10, SSTR5, SLC6A7, SCRN1, CXCL14, RASL10A, IGDCC3, NIPSNAP1, HNRNPDL,
APOM, DPYD, ATE1, OBSL1, GOLIM4, TAS2R43, SNCG, POFUT4, HDAC9, FAXC, UBE2E3, YY2, ARMCX2, UPF3A, DTD1, NPVF, STX11, TRPM8, TPBG, LIN7A, LMAN2L, ANKRD62, C6orf141, HEXB, OR52K1,
ARHGEF2, DNAH7, KCTD3, LBH, SLC10A2, ANXA2R, FAM199X, CCDC117, VKORC1, LCMT2, FGF11, HOXD11, PPP2R5B, ABCA7, GID4, JAKMIP3, GPR171, KRT76, NPTXR, LIMD1, CARD6, RIPOR1, SLC41A2, IRF1, SEPTIN4,
LYRM2, TRAF3IP2, ESRP1, TMEM91, CCDC62, RTKN2, SLC22A5, GTF2A1L, C1QC, XIRP2, NFKBID, UTS2B, GPR137C, INSIG1, CAVIN3, TMEM129, NME1, ELAVL3, PARP8, C9orf85, ACAP1, REXO5, EPB41L1, UPRT, LRCH3,
SULT1C2, SPOCK3, NUDT22, C11orf68, CTCFL, STBD1, ACYP1, DCAF12, CPNE5, CIMIP2A, BBS10, H3C10, MCOLN1, CMTM8, ZNF552, CLN5, DPH7, TAP1, TEX11, CD7, DEPTOR, USP33, MSS51, PRKCB, RB1,
CLTCL1, GPR157, SPSB3, PPM1H, COL11A1, SNX12, HSPG2, LRCH4, PTPRB, PNPLA4, TAF7L, ISOC1, PSEN1, NDN, AEBP1, CPS1, ARG2, IQCH, TMEM179, HINT3, ACSS1, EMC10, CEBPD, MYO5C, ITGB8,
CRB1, ARSB, DBI, ZNF549, MITD1, FGF20, NAP1L5, WDR5B, METTL26, HDIP1, PARD6G, ARL6IP6, EN1, SELENOH, MYL1, HABP4, SLC45A3, GBX2, HOXB9, KLHL28, KLRG2, STAT4, C10orf62, RDH14, NECTIN2,
GJC3, LYSMD2, DAW1, SLC6A15, CALHM6, DNAAF2, SLC39A2, ZDHHC2, SSPN, VCPKMT, DNAJC10, TRIM45, VILL, OFD1, WHAMM, TRPC4, REX1BD, ERLIN2, BMP2, TMEM59, NUDT19, WDR54, IGFBP6, PCTP, GPHA2,
KATNAL2, ANXA8L1, SESN1, KDM3A, RAB40C, ME1, KRTAP3-3, PLD5, TPM4, SAMD5, TUBA4A, TEX2, IGSF9, CYP11A1, TGFB1, SAMD12, QSOX2, SEMA3A, SLX4IP, NOL4, ENKD1, THAP8, C5orf22, SAPCD2, CHCHD10,
UHMK1, ZBED3, ICAM5, SNX24, ETHE1, CFAP36, NCEH1, KCNK18, C11orf42, C9orf40, MTARC2, ADRA1D, XTBD1, NOCT, SLC12A3, RBMXL3, ALKBH5, ZNF610, ARFGAP2, FNDC1, TBC1D8B, PLAAT2, AKAP19, SMARCD2, C1orf52,
KCNMB4, MS4A2, EIF4EBP2, IRS4, RRAGB, RNF138, PIK3C2G, BNIP3, WDR19, OR2AT4, TGFBR2, TTL, RABAC1, RBM34, P3H4, RECQL, GGACT, KYAT1, TMED5, ANKRD10, CLMP, TMCO4, LRRC75A, CPEB2, HOXA10,
SLC10A6, SCRT2, CRP, NRG1, ABHD15, TLCD4, ORAI3, SLC35D2, CAPN5, FOXP3, FMC1, TECRL, CSTA, RADX, TOR1AIP2, DCUN1D5, ECE1, SIAH2, PKD1L1, PNMA1, REEP1, ZNF587B, PPP4R3A, CABP7, ASZ1,
SDCCAG8, GLIPR1, TEC, SPINK9, MAPK10, SLC23A2, SLFNL1, MOGAT1, GPRC5A, EHD4, INO80C, PCED1B, CENPV, INSYN2A, MMP17, ASL, ZNF850, NUAK2, SLC35F5, ZIC5, IGSF3, ZNF33B, GFOD1, PIMREG, IL9R,
C2orf68, SUN2, FSIP1, ANO3, GAS1, OTULIN, LRRC10B, PGBDF, ARV1, MARVELD3, IMMP1L, GALNT12, SNAI2, DIAPH2, PDHA2, CZIB, HSD11B2, LRRC70, C1orf115, STEAP1B, CFAP20DC, KREMEN2, RDX, NIPA2, SLC6A11,
CAMK2D, TTC38, KRTAP1-4, TAOK1, PABPC4, CYP2E1, ITGBL1, PPM1J, KBTBD6, MC1R, ADAP2, OXGR1, CCR8, CCDC7, TGFA, DUSP10, RDM1, NDUFA12, MAN2B1, LOXL3, C2CD4B, ANP32E, LHFPL5, SSNA1, CERKL,
POU4F3, WDR47, GSTO1, HDGFL3, SLC5A2, GASK1B, MAPK15, ECHDC2, SCML1, RDH5, C1orf56, STC2, ANKRD40, STOX1, NDUFAF2, GCFC2, SGPP1, LACTB2, GFRAL, GNAQ, HERPUD2, PABIR3, PLEKHM3, ATOH8, AP1G2,
DIP2C, ODAPH, FGL1, L2HGDH, LIN7C, ITGB2, RNF103, SMIM13, S100A4, PRICKLE3, NUMB, METTL24, CDK5RAP1, CCDC78, GABRR2, PATE3, ZCCHC18, BLTP3A, HOXB6, CCKAR, GPR18, PCGF2, TRIM4, CSKMT, FBXL6,
NT5DC1, SCYL2, NYX, WHRN, NECAP1, BBOF1, RBM45, DOCK9, TCEAL5, MTURN, NIBAN1, RPS6KA4, NOS3, SFMBT1, H4C13, RAP2B, R3HDM4, ZNF770, TSGA10, ANKRD34A, ZC2HC1B, ANKRD42, GPX8, ARPP19, IL17RE,
HFE, ITGA9, STK38L, ZNF385B, CD109, RAB11FIP2, CIDEA, TBC1D21, DOCK3, TIMM21, SLC12A6, PNRC2, DAND5, LHFPL7, NR4A3, GNGT1, DHRS4, TDRD6, TM7SF2, PSMD10, AP1M2, MBNL2, STK17A, ZNF565, QPCT,
OPN4, FZD4, FST, CHADL, CKAP2L, AVPR1A, ZNF564, CFAP161, ZNF132, WDR90, CCNYL1, SELENOM, DMAC2L, OR10A7, ZNF597, P2RX4, MYO9B, FAH, TANC1, PRKAG3, TPH2, RILPL1, FAM86B2, LYST, RIPPLY3,
FLRT2, SLC25A41, OPTC, PLEKHA7, MAPKBP1, LATS1, TMX1, SWSAP1, IFNGR2, CYBA, POU4F1, CHST11, TUBG2, MCU, F13B, REST, POFUT3, CEP126, ERLEC1, OR2Y1, POLE4, ZNF17, TEX22, AKR1C4, METTL13,
LETM2, H3C2, EIF4ENIF1, CACNA1E, SERF2, IFT74, ADAMTS19, NICOL1, TLCD2, SYCE1, AMIGO2, CHMP4C, BANK1, COL4A6, HAP1, KCNK10, SERTAD4, SNAP29, TRPC1, B3GAT2, ELFN1, PHLDA3, SLC44A3, OTOG, CAPRIN1,
SLC35B3, C1QL3, PTGIR, MIEN1, RCN3, TTLL10, PLXDC2, LMOD1, NENF, AKR1B15, OR10W1, WNT11, CACNA2D1, F2R, MTARC1, SV2B, PGF, DERL3, LAMA4, MRM1, HNRNPD, STK35, TMPPE, PLK2, EML4,
FBXL15, TIFA, CHRNA6, TXK, CERS1, MMEL1, PIGS, MGAT2, RGS11, GFUS, PLBD1, TUBA1A, GOLPH3L, APTX, RAB5A, AHRR, RIMKLA, PMP22, LCE3A, ZBTB21, HACE1, LMTK3, PACSIN1, ZFAND1, HROB,
PODNL1, TP53I3, FAM216B, REPS2, VEGFB, CTSF, GMPR, NYAP2, MTDH, DAAM1, ATP4A, KIRREL2, EMILIN3, OAS3, BRI3, ZNF12, GPR75, TEX47, MMP26, ANXA2, RNLS, MANSC4, LGALSL, PIK3IP1, RTL10,
DNM1, SLC36A1, BIN1, ZNF511, HOXD13, ICAM4, CAST, LPXN, SRD5A3, LRRC59, OSTM1, DOK6, MEGF9, YWHAG, HES7, MAN1A2, KPNA4, CYP3A4, GUCY1B1, ATOSA, ROS1, ZC3H11D, CAPNS2, C8orf33, RNF2,
ACRV1, COMMD8, CCR10, CCDC70, TMPRSS11F, CSGALNACT1, SFT2D1, ZC3HAV1L, GIGYF1, C2orf42, OSBPL5, SLC9A6, TBC1D32, ATP8B4, PCGF6, KCNK4, ATN1, TMOD3, SLAIN1, APOO, ANKEF1, SACK1F, APOB, ZGRF1, GRHL3,
ASB6, CAPN3, CLGN, CAMK1, TGFBR3L, NKX6-1, RASSF3, NECAB2, UGCG, GLTPD2, PRG2, MICU3, SYNE3, PCLO, VANGL1, ZSWIM1, ACE, ALK, SAC3D1, CSF1, EIF5A2, EMB, MYL4, MIDEAS, PBRM1,
F9, CRK, SPAG16, RTL8C, UTRN, DRP2, DLK2, MAGEA10, MAGEC3, ECHDC3, SP140L, POU2F1, EIF4G3, GPR83, SRRM5, NHLRC1, PGM2, GABRA2, MYL3, SPATA20, KRT77, CNTNAP3, CCDC178, JAKMIP2, DCTPP1,
FAM219A, MATN3, PROM2, CYRIB, DDHD1, MAGED2, CBX8, ZNF875, ZNF449, DIP2B, ABCA4, ANKDD1B, SYCE2, COMT, PPL, KRTAP17-1, SCN4B, RNF175, ARMC10, FSCN3, PSME4, ZFP14, MAP3K11, AOX1, STRN,
OR8G5, PRELID2, ILKAP, C18orf63, AADAC, PRR7, TNFRSF11A, GK5, ADCK2, CST5, SYN3, NMRAL1, IFRD2, C21orf58, STRA8, DEDD, ARL14EPL, KRTAP19-5, USF3, NACAD, TNS1, BCL7C, CALML4, ST8SIA3, GSTO2,
OR5P2, H2AC21, EGR2, SMIM9, PHGR1, OPN5, UBFD1, ARL6IP1, TNS2, ASB11, BDNF, TOPORS, PKD2L2, KRTAP3-1, TRIM21, POLL, ZNF334, TBX3, MAP10, P2RY1, CBX5, CREBZF, SORL1, TAS2R10, CACNG4,
MAST2, SDC2, ARHGEF28, NKX2-8, GPSM2, DRC1, IBTK, AVEN, MGME1, C6, HEY2, HTR3D, CDK2AP2, SETD4, KCNK17, SLIRP, HCFC1R1, ADCY3, RASGRP2, FREM1, ACTL7B, OCEL1, SAT1, TBC1D12, EFCAB12,
PREP, OLFML3, CHRM5, SLC23A1, CYB561D2, CFAP90, CHMP2B, PTGDS, FZD7, MIF, GABRB2, NETO1, PLAU, RUBCNL, SIGLEC9, MLEC, SLC16A2, RSBN1, SPINT1, EDA, IL18BP, BEND4, IRF2BP2, EIF4EBP3, ARRDC1,
FANCF, GFY, ANHX, CEP89, TEX46, LCN2, ARL6, KLF13, ENDOG, TDRD1, IL22, PPM1M, NLRP1, PTK2B, APBB2, FGF13, HCK, IL23R, MBLAC1, PLP2, UGT1A10, FOXE3, C11orf58, ANKMY2, ATMIN,
CATSPER1, MYO19, UBAP1L, DNAAF4, DRAM1, DSG1, TXNIP, IL17B, HUNK, ZBTB45, GP6, KCNK16, FABP7, GIPR, NPB, PPIF, GABARAPL2, RTN3, CCNT2, N4BP2L2, C1orf122, P2RY13, RRH, GABRE, CNIH2,
OR51E2, C1orf35, TRIM44, MAMDC2, TMEM44, BTBD8, NME7, PPDPFL, SFTPB, NDEL1, CKAP2, CHMP1A, VEGFD, TMEM25, ARL13B, LAPTM4B, TNK1, HSD11B1L, HS2ST1, TMEM154, ANO5, LEMD3, FKRP, LSM14B, SCGB3A1,
LTB4R, CTTNBP2, DYTN, ABHD3, MMP19, STAC3, SCARB1, ASNSD1, CFAP100, SCHIP1, PRDM7, EPC2, HOXA11, CAMK2B, PRR15, MAP3K21, TTLL11, STEAP4, EXOG, BICD2, EXT1, SESN2, FZD6, MAP3K5, CNIH4,
SETD2, PDCD6, SARAF, IRAG1, SNAI3, NEK7, M1AP, GJD2, CCL24, RSAD1, A2M, ZNF432, PLA2R1, EGLN3, LRRC36, ZNF69, ARL14, RGS12, UGT3A1, TTBK1, SMYD2, TMEM86A, ZNF391, LIN9, TSPAN2,
ZBTB41, GRIA2, ADPRS, SH2D1B, MUS81, DEFB134, DES, ZBED6, NRIP1, RHBDL1, PAPPA, IL20, ZC3HAV1, C4orf33, ANKRD27, NUDT16L1, TRPC5, SETX, SLC19A2, TLR7, SELENON, TLCD1, RNF26, ZNF483, PAQR6,
SLC11A2, HRC, BMF, TATDN2, QTMAN, FAM186A, TMTC2, CRMP1, LUM, SELP, CD164, TMED9, KLHL42, SEC16B, ANKZF1, C1orf141, XKR8, TMEM97, CLEC12A, OR4D2, NRG2, STAC, CLSTN2, CHRNB4, LURAP1L,
MYOCD, ANGPT1, GPR15, KMT5C, ITM2B, UBA7, ATOSB, CTSB, TMEM106C, POMT1, SLPI, AK3, POLE3, NOL3, PIGH, CORO1B, INHBA, NIPAL2, ZNF776, TPCN2, ZDHHC24, OR51A7, DOCK4, CEP97, OXTR,
GPR27, HLA-C, SOWAHD, SUCLG1, PCMTD1, PDK4, HTR1F, TOR3A, SLC66A3, NAA16, APRT, RFX6, COPS9, VAMP2, NXPE3, GON7, SLC35A3, TAF4B, APBB3, RHBDF1, NPR3, POU6F1, PPHLN1, ITPKC, C16orf86,
DEFB110, CIMAP1D, IDH1, GRHL2, OVGP1, CCDC81, APOA5, ETV3, MAK, RAB39A, EPHA5, CSAD, QPCTL, PSG5, TNFAIP8, RHEX, TM4SF1, CDK15, EDN2, RTN4RL2, TAS2R46, TRAF4, ENSA, SOX9, RAB2B,
TIGAR, HOXC5, SERINC4, RSPO2, PRSS35, OR52N4, PDS5A, FADD, GPX2, PRKCH, ZC2HC1A, GJA5, SLC16A13, AKR1A1, PARP15, PHF13, OR51D1, TINAGL1, KIAA1549, MSRA, CNRIP1, ABHD18, UPP2, PDF, CD34,
INSIG2, GPR39, TBC1D10B, PON2, IFNLR1, OR7D4, DAP, EGR4, SYCP2, ANAPC16, MCEMP1, IGSF6, AADACL4, SATL1, RAB11A, BCL2A1, HRK, RAPSN, HTR7, CNIH3, DTD2, TKFC, SCAND1, TMEM237, CCDC89,
CCDC97, SNX32, SIX4, PARM1, CD151, ASPG, AMTN, AKIP1, ZFP36L2, SLC25A28, MACROD2, PRTN3, BCAM, ADGRG5, TMPO, MS4A7, MYO1B, KLKB1, TRIM9, RNASE6, FUOM, POU1F1, NANOGNB, GSTM3, CBY1,
HMGCLL1, TPD52, PTDSS1, F5, H2AC8, MAB21L3, ESX1, CHRM4, ZNF251, ZNRD2, SYNGR3, PFDN4, CA11, PYURF, SHISAL1, TAFA2, KRT81, LRATD1, ADH6, SMCR8, COL24A1, ARHGAP29, SLC39A12, GORAB, ACTC1,
KRTAP13-1, SERPINA3, NEDD4, KIF21B, SGCG, H3C4, ZIC2, TSPAN19, HCRT, MKNK1, AFAP1, SLC4A1AP, RCAN1, FOLH1, SLC27A3, LPAR6, SERPINB5, MAGEH1, SLC60A1, PDE8B, COQ5, PAQR3, DCDC2B, SECISBP2L, SIAE,
VAMP3, BMERB1, CNEP1R1, CNOT12, SUCLG2, BHLHE22, RIMS1, PPP2R5A, NEUROG2, H2BC10, GABRR1, TRIM23, TYW5, LRP12, ASPH, HOXC9, PATL2, PIGY, HMOX1, NFATC2IP, ABCD2, ELSPBP1, SNTG2, NOTO, BBLN,
TRIM65, DLEC1, ZNF841, ANKRD30B, KHNYN, SLC9A3, TRIML1, RAD23A, APIP, SMPD2, ZNF708, MAN1A1, TMEM205, LARP4B, P2RY14, CBLN2, ANKRD24, CIB2, SSH1, TMEM212, ZNRF3, ATP10D, VIT, SIRT2, FBN3,
LANCL1, ACTA1, C22orf39, ENDOD1, TNFRSF21, PARP3, CTSA, IRF3, CDC25A, C8orf88, SLC9D1, FYRD1, MAP3K3, COX4I2, ACSM2B, ODF1, CNOT11, TMEM192, SLC18A1, RBM20, BCL6B, PKDCC, BCL10, HCAR3, AKT1S1,
WNT16, GPR25, SAV1, ZNF337, ZNF331, SOWAHC, RIMS4, GLI4, CYB561D1, BAG2, CDK2AP1, DXO, IRAK1BP1, TTLL1, SLC1A6, TSHR, SNORC, ABHD11, KRTAP4-3, NRK, ALKAL1, EPHX4, MTHFD1L, GATM, HACD4,
MTPN, KMT5B, SNURF, ARHGEF5, GPR88, GMFB, PHKB, ARMCX3, CD38, LCORL, MCCD1, APH1A, COX8A, DUSP9, MUC7, MAST1, COL1A2, ANP32D, RABGAP1, AKIRIN1, CD83, CILP, TPP1
